# Irf7 (interferon regulatory factor 7) (part 2 of 2)

Organism: Mus musculus
Source: TFLink, small- and large-scale evidence

Targets, continued:
Naa38, Naa50, Naaa, Nab1, Nabp1, Nabp2, Naca, Nadk, Naglu, Nagpa, Nans, Napepld, Napg, Narf, Nars1, Nat8f1, Nat9, Naxd, Nbeal1, Nbn, Nbr1, Ncapd2, Ncaph2, Ncbp1, Ncdn,
Nck1, Ncoa2, Ncoa4, Ncoa5, Ncoa7, Ndc1, Ndc80, Ndel1, Ndufa10, Ndufa11, Ndufa12, Ndufa2, Ndufa3, Ndufa7, Ndufa9, Ndufaf1, Ndufaf3, Ndufaf7, Ndufaf8, Ndufb2, Ndufb3, Ndufb5, Ndufb6, Ndufb7, Ndufb8,
Ndufb9, Ndufc1, Ndufs1, Ndufs2, Ndufs7, Ndufs8, Necap2, Nectin2, Nedd4l, Nedd8, Neil1, Neil2, Nek11, Nek4, Nek7, Nek9, Nelfb, Neurl2, Neurl4, Nf1, Nf2, Nfat5, Nfatc3, Nfe2l1, Nfix,
Nfkb2, Nfkbid, Nfkbiz, Nfs1, Nfu1, Nfx1, Nfxl1, Nfya, Ngdn, Nhlrc2, Nhlrc3, Nif3l1, Nifk, Ninj1, Nip7, Nipa2, Nipbl, Nipsnap3b, Nit1, Nkapd1, Nkiras1, Nkiras2, Nlgn2, Nlk, Nmbr,
Nme1, Nme6, Nme7, Nmi, Nmnat1, Nmrk1, Nmt1, Nnt, Nod1, Nol10, Nol12, Nol7, Nop16, Nop53, Nop56, Nop9, Nosip, Noxo1, Npc1, Npepps, Nphp4, Nprl3, Nptn, Nqo1, Nr1h2,
Nr1h3, Nr1h4, Nr2c1, Nr4a1, Nr6a1, Nras, Nrbp1, Nrde2, Nrf1, Nsa2, Nsd3, Nsfl1c, Nsl1, Nsmce1, Nsmce2, Nsmf, Nsrp1, Nsun2, Nsun3, Nsun5, Nsun6, Nt5c, Nt5c3, Nt5dc1, Nthl1,
Nuak1, Nub1, Nubp2, Nucb1, Nucks1, Nucleolin, Nudcd1, Nudcd3, Nudt1, Nudt13, Nudt16, Nudt17, Nudt19, Nudt3, Nudt5, Nudt6, Nudt8, Nudt9, Nufip2, Numbl, Nup107, Nup205, Nup214, Nup58, Nup85,
Nup88, Oard1, Oas1b, Oas1c, Oasl1, Oasl2, Odad3, Odf2, Odf2l, Odr4, Ogdh, Ogfod2, Ogfod3, Ogfr, Opa3, Or5v1, Orai3, Orc1, Orc4, Orc5, Orc6, Ormdl2, Osbp, Osbpl9, Oser1,
Osgep, Osm, Ostf1, Otub1, Otud1, Otud5, Oxa1l, Oxld1, Oxnad1, Oxr1, Oxsr1, P4hb, Pa2g4, Pabir1, Pabpc1, Pabpc4, Pabpn1, Pacs2, Pafah1b1, Pafah1b2, Pagr1b, Paip2, Pak1ip1, Palb2, Pan2,
Pan3, Pank4, Papola, Paqr8, Pard3, Pard6a, Parg, Parl, Parp11, Parp12, Parp9, Parvg, Pask, Patl1, Paxip1, Paxx, Pbld1, Pbld2, Pbrm1, Pbx2, Pbx3, Pbxip1, Pcbp1, Pccb, Pced1a,
Pcgf1, Pcid2, Pcif1, Pcmt1, Pcyt1a, Pcyt2, Pdap1, Pdcd10, Pdcd11, Pdcd2, Pdcd2l, Pdcd5, Pdcl, Pdcl3, Pde12, Pde6d, Pde7a, Pdhx, Pdia3, Pdlim2, Pdlim7, Pdrg1, Pds5a, Pdss1, Pdss2,
Pdxdc1, Peak1, Pecam1, Pef1, Peli1, Pelp1, Pemt, Per1, Pes1, Pet117, Pex12, Pex13, Pfdn4, Pfdn5, Pfdn6, Pfkfb2, Pgap2, Pgap3, Pgghg, Pgls, Pgs1, Phactr4, Phb2, Pheta1, Phf12,
Phf14, Phf23, Phf5a, Phf7, Phf8, Phka2, Phkb, Phkg2, Phlda1, Phospho2, Phrf1, Phtf1, Phykpl, Pi4ka, Pi4kb, Pias3, Picalm, Pick1, Piezo1, Pigb, Pigc, Pigf, Pigg, Pigl, Pigm,
Pigo, Pigp, Pigq, Pigv, Pigw, Pih1d1, Pih1d2, Pik3ca, Pik3cd, Pik3r2, Pik3r3, Pik3r5, Pilra, Pilrb1, Pilrb2, Pinx1, Pip4k2a, Pip4k2b, Pip4p1, Pip4p2, Pisd, Pitpnb, Pitpnm1, Pja2, Pkm,
Pkn1, Pknox1, Pkp4, Pla2g6, Plagl2, Plbd1, Plcb2, Pld1, Pld2, Plec, Plekha2, Plekha4, Plekhf2, Plekhj1, Plekhm2, Plekhm3, Plin2, Plod3, Plpp5, Plscr3, Pmel, Pmf1, Pml, Pmm2, Pmpcb,
Pms2, Pnkp, Pnn, Pno1, Pnpla2, Pnpla7, Pnrc2, Poc1a, Pofut1, Pofut2, Pofut4, Pold3, Pold4, Poldip2, Poldip3, Pole3, Pole4, Polg, Polg2, Polh, Polk, Poln, Polq, Polr1a, Polr1c,
Polr1g, Polr2a, Polr2d, Polr2h, Polr2i, Polr2l, Polr2m, Polr3b, Polr3c, Polr3d, Polr3f, Pomp, Pon2, Pon3, Pop7, Pou2f1, Pou2f2, Ppan, Ppdpf, Ppia, Ppid, Ppie, Ppih, Ppil1, Ppil3,
Ppil4, Ppip5k2, Ppm1b, Ppm1g, Ppm1l, Ppme1, Ppp1ca, Ppp1r11, Ppp1r12a, Ppp1r12b, Ppp1r12c, Ppp1r13l, Ppp1r14b, Ppp1r15a, Ppp1r2, Ppp1r35, Ppp1r37, Ppp1r8, Ppp2r1a, Ppp2r2d, Ppp2r3c, Ppp2r3d, Ppp2r5b, Ppp3r1, Ppp4r1,
Ppp4r3b, Ppp5c, Ppp6r1, Ppp6r3, Pprc1, Ppt2, Pradc1, Pramel12, Prcc, Prcp, Prdm10, Prdm15, Prdm2, Prdm9, Prdx5, Prdx6, Prelid1, Prkab1, Prkacb, Prkag1, Prkcb, Prkce, Prkch, Prkci, Prkcsh,
Prkd2, Prmt2, Prmt7, Prmt9, Procr, Prorp, Proser1, Proser3, Prpf3, Prpf31, Prpf38b, Prpf4, Prpf40a, Prpsap1, Prr12, Prr13, Prr14, Prr3, Prrc2c, Prrg2, Prune1, Psen1, Psen2, Psenen, Psma2,
Psma4, Psma7, Psmb2, Psmb4, Psmb5, Psmb6, Psmb7, Psmb8, Psmb9, Psmc3, Psmc3ip, Psmc5, Psmc6, Psmd1, Psmd11, Psmd12, Psmd13, Psmd6, Psmd9, Psme1, Psme2, Psme3, Psmg2, Pspc1, Psph,
Ptbp1, Ptbp2, Ptcd1, Ptcd2, Ptcd3, Ptdss2, Ptges2, Ptges3, Ptgir, Ptgr2, Ptma, Ptov1, Ptp4a1, Ptp4a2, Ptpa, Ptpn2, Ptpn23, Ptpn7, Ptpra, Puf60, Pum3, Purb, Purg, Pus10, Pus7l,
Pusl1, Pwp1, Pwwp2b, Pxn, Pygl, Pygo2, Pym1, Pyroxd1, Qars1, Qrich1, Qser1, Qtgal, R3hdm1, Rab11a, Rab11b, Rab11fip2, Rab12, Rab13, Rab14, Rab1a, Rab1b, Rab21, Rab24, Rab28, Rab29,
Rab2b, Rab30, Rab31, Rab33b, Rab35, Rab40c, Rab4b, Rab5a, Rab5if, Rab8a, Rabgap1, Rabggta, Rabggtb, Rabif, Rabl3, Rack1, Rad1, Rad17, Rad18, Rad51, Rad51ap1, Rad52, Rad9a, Rad9b, Raf1,
Rai14, Rala, Ralgapa2, Raly, Ramac, Ramacl, Ranbp2, Ranbp6, Ranbp9, Rap1gds1, Rap2a, Rap2c, Rapgef6, Raph1, Rara, Rars2, Rasa1, Rasgrp1, Rassf1, Rassf2, Rassf5, Rb1, Rb1cc1, Rbbp4, Rbbp5,
Rbbp6, Rbbp7, Rbck1, Rbis, Rbks, Rbl1, Rbm10, Rbm14, Rbm15, Rbm25, Rbm26, Rbm27, Rbm3, Rbm33, Rbm39, Rbm4, Rbm42, Rbm43, Rbm45, Rbm47, Rbm48, Rbm4b, Rbm5, Rbm6, Rbm7,
Rbm8a, Rbms1, Rbmx, Rbsn, Rbx1, Rcan3, Rcbtb2, Rce1, Rchy1, Rcor1, Rcor3, Rdh10, Rdh5, Recql, Recql4, Reep3, Rela, Relb, Relt, Repin1, Reps1, Rere, Rest, Retreg1, Retreg2,
Retsat, Rev3l, Rex1bd, Rexo1, Rexo4, Rexo5, Rfc4, Rffl, Rfk, Rfx3, Rfx5, Rfx7, Rgl1, Rgl2, Rgp1, Rgs12, Rgs19, Rgs9bp, Rhbdd1, Rhbdd3, Rhoa, Rhobtb1, Rhoc, Rhoq, Rhot1,
Rhot2, Ribc1, Ric8a, Ric8b, Rin3, Riok1, Riok3, Riox2, Ripk1, Ripk2, Ripor2, Rita1, Rlim, Rmdn2, Rmi1, Rmnd1, Rmnd5a, Rmnd5b, Rmp64, Rnaseh2c, Rnasek, Rnasel, Rnd2, Rnf103, Rnf113a2,
Rnf115, Rnf121, Rnf13, Rnf130, Rnf135, Rnf167, Rnf168, Rnf170, Rnf185, Rnf2, Rnf214, Rnf215, Rnf25, Rnf31, Rnf34, Rnf38, Rnf4, Rnf44, Rnf6, Rnf7, Rnpc3, Rock1, Rock2, Rom1, Rpa3,
Rpain, Rpap1, Rpap2, Rpf1, Rpia, Rpl10, Rpl10a, Rpl11, Rpl12, Rpl13a, Rpl15, Rpl18, Rpl18a, Rpl19, Rpl21, Rpl22, Rpl22l1, Rpl23, Rpl23a, Rpl24, Rpl26, Rpl27, Rpl27a, Rpl28, Rpl3,
Rpl30, Rpl32, Rpl35a, Rpl36a, Rpl37, Rpl4, Rpl6, Rpl7, Rpl7l1, Rpl9, Rplp0, Rplp1, Rplp2, Rpn2, Rprd1b, Rprd2, Rps11, Rps12, Rps14, Rps15a, Rps16, Rps17, Rps18, Rps19, Rps2,
Rps20, Rps23, Rps25, Rps26, Rps27, Rps27a, Rps27l, Rps28, Rps5, Rps6, Rps6ka1, Rps6ka3, Rps6ka5, Rps7, Rps8, Rps9, Rptor, Rpusd4, Rraga, Rragc, Rrm2b, Rrp15, Rrp36, Rrp7a, Rrp8,
Rsl1, Rsph3a, Rsph3b, Rspry1, Rsrc2, Rsu1, Rtca, Rtf2, Rtn4, Rtp4, Rufy1, Runx3, Rusc2, Ruvbl2, Rwdd1, Rwdd2b, Rxrb, S100pbp, Sae1, Safb, Safb2, Samd1, Samd15, Samd8, Sap30bp,
Sap30l, Sart1, Sash1, Sass6, Sav1, Sbds, Sbf2, Sbk1, Scaf1, Scaf8, Scamp1, Scamp3, Scfd1, Schip1, Scnm1, Sco1, Sco2, Scrn2, Scrn3, Sdf2, Sdf4, Sdha, Sdhaf2, Sec11a, Sec14l1,
Sec22b, Sec23a, Sec23b, Sec24a, Sec61b, Sec61g, Sec62, Secisbp2, Selenof, Selenok, Selenoo, Selenot, Selenow, Sem1, Sema4a, Senp1, Senp3, Senp5, Senp7, Senp8, Sephs1, Sephs2, Septin11, Septin2, Septin7,
Septin9, Serinc4, Serpini1, Sertad1, Sertad2, Sesn1, Set, Setd1a, Setd2, Setd3, Setd5, Setx, Sf1, Sf3a2, Sf3a3, Sf3b3, Sf3b4, Sf3b6, Sfswap, Sft2d1, Sfxn5, Sgk1, Sgms1, Sgms2, Sgo1,
Sgpl1, Sgta, Sgtb, Sh2b1, Sh2b2, Sh2b3, Sh3bp4, Sh3bp5l, Sh3glb1, Sh3kbp1, Sh3tc1, Shank1, Sharpin, Shc4, Shfl, Shisa5, Shkbp1, Shoc2, Shpk, Siae, Siah1b, Siah2, Siglece, Sike1, Sin3a,
Sipa1l3, Sir2l1, Sirpa, Sirt2, Sirt3, Sirt6, Sirt7, Six1, Six5, Ska3, Skap2, Ski, Skic2, Skic8, Skil, Skp1, Slain2, Slbp, Slc10a7, Slc11a1, Slc15a3, Slc16a1, Slc16a13, Slc16a3, Slc16a6,
Slc17a5, Slc20a1, Slc22a4, Slc25a1, Slc25a11, Slc25a16, Slc25a25, Slc25a28, Slc25a3, Slc25a32, Slc25a35, Slc25a38, Slc25a40, Slc25a43, Slc25a45, Slc25a46, Slc25a53, Slc26a6, Slc29a2, Slc31a1, Slc35a1, Slc35a4, Slc35a5, Slc35b1, Slc35b2,
Slc35c1, Slc35d1, Slc35d2, Slc35e1, Slc35e2, Slc35f5, Slc35h1, Slc36a4, Slc38a12, Slc39a1, Slc39a10, Slc39a11, Slc39a13, Slc39a14, Slc39a4, Slc39a6, Slc39a7, Slc39a9, Slc3a2, Slc41a2, Slc43a2, Slc44a1, Slc48a1, Slc4a1ap, Slc4a2,
Slc50a1, Slc52a2, Slc5a6, Slc66a3, Slc67a2, Slc75a1, Slc7a6os, Slc7a7, Slc8b1, Slc9a1, Slc9a8, Slc9b2, Slco3a1, Slfn8, Slfn9, Slirp, Slmap, Sltm, Slu7, Slx1b, Slx4ip, Slx9, Smad4, Smad7, Smarca5,
Smarcad1, Smarcal1, Smarcb1, Smarcc1, Smarcc2, Smarcd1, Smarcd3, Smarce1, Smc2, Smc3, Smdt1, Smg1, Smg7, Smg9, Smim10l1, Smim13, Smim14, Smim29, Smim30, Smim33, Smim7, Smpd3, Smpdl3a, Smu1, Snap29,
Snapc2, Snapc5, Snapin, Snd1, Snf8, Snrnp35, Snrpa, Snrpa1, Snrpb2, Snrpc, Snrpd3, Snrpe, Snrpg, Snupn, Snw1, Snx1, Snx10, Snx11, Snx13, Snx17, Snx19, Snx3, Snx4, Snx7, Socs1,
Socs3, Socs5, Son, Sp1, Sp100, Sp2, Sp3, Spaca6, Spag7, Spag9, Spart, Spata1, Spata17, Spata33, Spata6, Spcs1, Spg11, Spg7, Spi1, Spice1, Spink10, Spop, Spred1, Spsb1, Spsb2,
Spsb3, Sptbn4, Sqor, Sra1, Srcap, Srd5a1, Srd5a3, Srebf2, Srek1ip1, Sri, Srp14, Srp19, Srpk2, Srpra, Srrm2, Srrt, Srsf1, Srsf11, Srsf2, Srsf3, Srsf4, Srsf5, Srsf6, Srsf9, Ss18,
Ss18l1, Ssbp1, Ssbp2, Ssh3, Ssmem1, Ssr2, Ssr3, Ssrp1, St13, St3gal4, St6galnac6, St7, St7l, Stag1, Stam, Stam2, Stard4, Stard5, Stat5b, Stat6, Stim1, Stip1, Stk11, Stk11ip, Stk16,
Stk24, Stk25, Stk36, Stkld1, Stn1, Stoml2, Stpg2, Strada, Stradb, Strip1, Stt3a, Stub1, Stx11, Stx16, Stx3, Stx4a, Stx5a, Stxbp4, Styxl1, Sub1, Sucla2, Suclg1, Suds3, Sugct, Sugp1,
Sugp2, Sugt1, Sumo1, Sumo3, Supt16, Supt20, Supt3, Supt5, Supt6, Supt7l, Supv3l1, Surf1, Surf2, Surf6, Svbp, Svil, Swi5, Swt1, Syncrip, Synj1, Synpo, Sypl1, Sys1, Syvn1, Szt2,
Tab1, Tab2, Tacc3, Tada1, Tada3, Taf15, Taf1b, Taf3, Taf4, Taf6, Taf7, Taf8, Taf9, Tagln2, Taok3, Tap1, Tap2, Tapbp, Tarbp2, Tardbp, Tarm1, Tars1, Tatdn1, Tatdn2, Tax1bp1,
Tax1bp3, Tbc1d10b, Tbc1d10c, Tbc1d13, Tbc1d14, Tbc1d17, Tbc1d22a, Tbc1d32, Tbc1d8, Tbc1d9, Tbc1d9b, Tbccd1, Tbce, Tbck, Tbk1, Tbkbp1, Tbl1xr1, Tbl3, Tbpl1, Tbrg4, Tbxas1, Tceanc2, Tcerg1, Tcf25, Tcf3,
Tcf4, Tcirg1, Tcof1, Tcp1, Tcp11l1, Tcp11l2, Tcta, Tdg, Tdp2, Tdrd3, Tecpr1, Telo2, Ten1, Tent4a, Tepsin, Terf2, Tex264, Tfam, Tfe3, Tfeb, Tfip11, Tfpt, Tgfb1, Tgfbrap1, Tgoln1,
Tgs1, Thada, Thap1, Thap12, Thap2, Thap7, Thbs4, Them4, Thg1l, Thnsl1, Thoc1, Thoc3, Thoc6, Thrap3, Thumpd1, Thumpd2, Thumpd3, Thyn1, Tia1, Tial1, Tigd5, Timm10, Timm10b, Timm21, Timm22,
Timm29, Timm44, Timm9, Timmdc1, Tiparp, Tirap, Tjp2, Tkfc, Tlcd2, Tln1, Tm2d1, Tm2d2, Tm7sf3, Tm9sf1, Tm9sf2, Tm9sf3, Tm9sf4, Tmbim1, Tmbim4, Tmbim6, Tmcc3, Tmco1, Tmed10, Tmed7, Tmed9,
Tmem106a, Tmem106b, Tmem107, Tmem109, Tmem11, Tmem116, Tmem123, Tmem126a, Tmem127, Tmem128, Tmem129, Tmem131, Tmem138, Tmem140, Tmem147, Tmem14a, Tmem156, Tmem167, Tmem175, Tmem185b, Tmem186, Tmem19, Tmem208, Tmem214, Tmem217,
Tmem219, Tmem220, Tmem222, Tmem234, Tmem237, Tmem240, Tmem242, Tmem256, Tmem258, Tmem260, Tmem267, Tmem33, Tmem42, Tmem59, Tmem62, Tmem63b, Tmem68, Tmem69, Tmem80, Tmem87a, Tmem94, Tmem9b, Tmf1, Tmppe, Tmub2,
Tmx1, Tmx2, Tnfaip3, Tnfrsf14, Tnfsf9, Tnip2, Tnrc6a, Tnrc6b, Tns3, Toe1, Tom1, Tomm40, Tomm7, Tomt, Top1mt, Top3a, Top3b, Tor1a, Tor1aip1, Tor3a, Tox4, Tpbg, Tpd52, Tpgs2, Tpk1,
Tpm1, Tpm3, Tpp2, Tpr, Tprg1l, Tprkb, Tprn, Tpt1, Tra2b, Trabd, Tradd, Traf1, Traf4, Traf7, Trap1, Trappc1, Trappc12, Trappc14, Trappc2b, Trappc2l, Trappc3, Trappc4, Trappc6a, Trappc6b, Trappc8,
Trex1, Triap1, Trim23, Trim30d, Trim35, Trim41, Trim46, Trim6, Trim65, Trim8, Triobp, Trip12, Trip13, Trip4, Trmo, Trmt11, Trmt112, Trmt13, Trmt1l, Trmt44, Trmt6, Trnau1ap, Trp53inp1, Trp53inp2, Trp53rkb,
Trpm2, Trpm8, Trpv2, Trrap, Trub2, Tsacc, Tsc1, Tsen15, Tsen34, Tsg101, Tsga10, Tsn, Tsnaxip1, Tspan14, Tspan32, Tspan4, Tssk6, Tst, Tstd2, Ttc13, Ttc19, Ttc3, Ttc32, Ttc33, Ttc39d,
Ttc4, Ttc41, Ttf1, Tti1, Tti2, Ttll11, Ttll5, Ttpal, Tuba1c, Tuba4a, Tubb4b, Tubb5, Tubg1, Tubgcp2, Tubgcp3, Tubgcp4, Tulp4, Tvp23b, Twnk, Txlnb, Txn1, Txn2, Txndc11, Txndc15, Txndc5,
Txndc9, Txnip, Txnl1, Txnl4b, Txnrd2, Tyw1, Tyw5, Tzmp1, U2af1l4, U2af2, U2surp, Uap1, Uba5, Uba52, Uba7, Ubac2, Ubald1, Ubap2l, Ubash3b, Ubb, Ubc, Ube2a, Ube2b, Ube2d3, Ube2i,
Ube2j1, Ube2j2, Ube2k, Ube2m, Ube2q1, Ube2s, Ube3a, Ube3b, Ube4a, Ube4b, Ubiad1, Ubl3, Ubl5, Ubl7, Ublcp1, Ubn1, Ubn2, Ubqln1, Ubqln4, Ubr1, Ubr4, Ubr7, Ubxn1, Ubxn6, Ubxn8,
Uchl3, Uck1, Uckl1, Ucp2, Ufd1, Ufm1, Ufsp1, Ugdh, Ugt1a6a, Uhmk1, Ulk2, Ulk4, Umad1, Umps, Unc13d, Unc50, Unk, Unkl, Upf2, Upf3a, Upp1, Uqcc1, Uqcc2, Uqcc4, Uqcr10,
Uqcr11, Uqcrc2, Uqcrh, Uqcrq, Urgcp, Urm1, Uros, Usb1, Use1, Usf1, Usf2, Usp1, Usp19, Usp21, Usp24, Usp28, Usp32, Usp34, Usp35, Usp37, Usp38, Usp4, Usp40, Usp42, Usp45,
Usp46, Usp48, Usp5, Usp53, Usp6nl, Usp8, Uspl1, Utp14b, Utp15, Utp18, Utp23, Utp3, Utp4, Utp6, Uxs1, Vamp2, Vamp4, Vamp8, Vapa, Vars1, Vcf1, Vdac2, Vdac3, Vegfa, Vgll4,
Vhl, Vipas39, Virma, Vma12, Vma22, Vmac, Vopp1, Vpreb1a, Vps11, Vps13b, Vps13d, Vps16, Vps25, Vps26b, Vps26c, Vps28, Vps29, Vps35, Vps35l, Vps36, Vps4b, Vps50, Vps51, Vps52, Vps54,
Vps9d1, Vrk3, Vti1a, Vti1b, Vwa5a, Wac, Wapl, Wars2, Was, Wasf1, Washc1, Washc2, Washc3, Washc5, Wasl, Wbp11, Wbp2, Wbp4, Wdfy2, Wdfy3, Wdfy4, Wdhd1, Wdr11, Wdr12, Wdr19,
Wdr36, Wdr38, Wdr4, Wdr45, Wdr45b, Wdr46, Wdr48, Wdr53, Wdr62, Wdr75, Wdr77, Wdr81, Wdr83, Wdr83os, Wdr89, Wdtc1, Whr1, Wiz, Wnk1, Wrap53, Wsb1, Wtap, Wwp2, Xab2, Xbp1,
Xndc1, Xntrpc, Xpc, Xpnpep3, Xpo6, Xrcc3, Xrcc4, Xrcc6, Xrn1, Xrn2, Xrra1, Yars1, Yars2, Ybey, Yipf1, Yipf3, Yipf4, Yipf6, Yju2b, Ykt6, Ylpm1, Yme1l1, Ypel5, Ythdc1, Ythdf1,
Ythdf2, Ywhab, Ywhae, Ywhah, Ywhaz, Zbed6, Zbp1, Zbtb1, Zbtb20, Zbtb22, Zbtb24, Zbtb25, Zbtb26, Zbtb3, Zbtb34, Zbtb35, Zbtb37, Zbtb38, Zbtb48, Zbtb6, Zbtb8os, Zc3h10, Zc3h11a, Zc3h12c, Zc3h15,
Zc3h3, Zc3h4, Zc3h6, Zc3h7a, Zc3hav1, Zc3hc1, Zcchc17, Zcchc8, Zdhhc12, Zdhhc16, Zdhhc24, Zdhhc4, Zdhhc5, Zdhhc6, Zdhhc7, Zfand2a, Zfand2b, Zfand3, Zfand5, Zfas1, Zfat, Zfc3h1, Zfhx2, Zfp1006, Zfp105,
Zfp110, Zfp141, Zfp142, Zfp143, Zfp148, Zfp182, Zfp207, Zfp235, Zfp236, Zfp26, Zfp260, Zfp266, Zfp276, Zfp292, Zfp316, Zfp319, Zfp322a, Zfp335, Zfp341, Zfp346, Zfp369, Zfp382, Zfp384, Zfp407, Zfp408,
Zfp414, Zfp426, Zfp428, Zfp438, Zfp446, Zfp451, Zfp455, Zfp46, Zfp473, Zfp51, Zfp511, Zfp512, Zfp512b, Zfp513, Zfp523, Zfp524, Zfp558, Zfp560, Zfp563, Zfp574, Zfp597, Zfp60, Zfp617, Zfp619, Zfp62,
Zfp628, Zfp637, Zfp638, Zfp64, Zfp644, Zfp646, Zfp652, Zfp655, Zfp661, Zfp668, Zfp672, Zfp68, Zfp687, Zfp688, Zfp69, Zfp696, Zfp703, Zfp706, Zfp708, Zfp710, Zfp712, Zfp715, Zfp719, Zfp729b, Zfp747,
Zfp748, Zfp764, Zfp768, Zfp771, Zfp784, Zfp787, Zfp800, Zfp809, Zfp82, Zfp825, Zfp839, Zfp85, Zfp866, Zfp868, Zfp882, Zfp91, Zfp933, Zfp942, Zfp952, Zfp958, Zfp963, Zfp994, Zfr, Zfx, Zfyve19,
Zfyve21, Zgpat, Zgrf1, Zhx2, Zkscan1, Zkscan17, Zkscan3, Zkscan6, Zkscan8, Zmat2, Zmat5, Zmiz1, Zmym5, Zmym6, Zmynd15, Zmynd8, Znhit1, Znhit3, Znrf1, Znrf2, Zpbp, Zranb2, Zranb3, Zrsr2, Zscan12,
Zscan25, Zscan29, Zswim3, Zswim9, Zwilch, Zwint, Zzef1, Zzz3
